# Stage IV Lung Cancer AJCC v8

Organism: Homo sapiens
Source: DisGeNET, all sources
Class: Neoplastic Process

Score below 0.1, mostly text-mined (7):
CDH1, CTLA4, EGFR, ERBB2, IL2RA, ISG20, CD274

UMLS: C4526725
